Organism: Xenopus laevis
Source: Gene Ontology annotations
Aspect: biological process
Evidence codes: IDA direct assay; IEA electronic annotation; ISS sequence or structural similarity

Genes annotated directly (5):
- gla.S (galactosidase alpha S homeolog): acts upstream of or within, IEA
- naga.L (N-acetylgalactosaminidase, alpha- L homeolog): acts upstream of or within, IEA
- naga.S (N-acetylgalactosaminidase, alpha- S homeolog): acts upstream of or within, IEA
- ugcg.L (UDP-glucose ceramide glucosyltransferase L homeolog): acts upstream of or within, IDA PMID:18095347
- ugcg.S (UDP-glucose ceramide glucosyltransferase S homeolog): acts upstream of or within, ISS

Further genes annotated to more specific terms (6):
galc.L gba1.L gba2.S glb1l.L gm2a.L gm2a.S

GO term: glycosphingolipid catabolic process
The chemical reactions and pathways resulting in the breakdown of glycosphingolipid, a compound with residues of sphingoid and at least one monosaccharide.
Identifier: GO:0046479
Synonyms: glycosphingolipid breakdown; glycosphingolipid catabolism; glycosphingolipid degradation
Parent terms: is a glycosphingolipid metabolic process; is a glycolipid catabolic process; is a sphingolipid catabolic process
Child terms with annotated genes: ganglioside catabolic process (3); glycosylceramide catabolic process (3)
